negative regulation by host of viral process (GO:0044793)
Homo sapiens, miEAA, GO Annotations indirect mature

microRNAs (21):
- hsa-miR-21-5p
- hsa-miR-214-3p
- hsa-miR-224-5p
- hsa-miR-3191-5p
- hsa-miR-3664-5p
- hsa-miR-412-3p
- hsa-miR-4743-3p
- hsa-miR-4768-5p
- hsa-miR-4778-5p
- hsa-miR-6728-3p
- hsa-miR-6740-3p
- hsa-miR-6754-3p
- hsa-miR-6809-3p
- hsa-miR-6817-3p
- hsa-miR-6833-3p
- hsa-miR-6837-3p
- hsa-miR-6845-3p
- hsa-miR-6873-3p
- hsa-miR-7110-3p
- hsa-miR-9-5p
- hsa-miR-942-5p
